peptidyl-proline hydroxylation
Homo sapiens, Gene Ontology annotations

The hydroxylation of peptidyl-proline to form peptidyl-hydroxyproline.

Identifier: GO:0019511
Parent terms: is a protein hydroxylation; is a peptidyl-proline modification
Child terms with annotated genes: peptidyl-proline hydroxylation to 4-hydroxy-L-proline (2)
Aspect: biological process
Evidence codes: IDA direct assay; TAS traceable author statement

Genes annotated directly (2):
- P3H2 (prolyl 3-hydroxylase 2): involved in, IDA (has input COL4A1) PMID:18487197
- OGFOD1 (2-oxoglutarate and iron dependent oxygenase domain containing 1): involved in, IDA PMID:24550447; TAS

Further genes annotated to more specific terms (2):
- EGLN2 (egl-9 family hypoxia inducible factor 2)
- P4HB (prolyl 4-hydroxylase subunit beta)
